UBTF
Homo sapiens, miEAA, NPInter mature

microRNAs (22):
hsa-miR-10b-3p hsa-miR-1236-3p hsa-miR-1285-3p hsa-miR-139-3p hsa-miR-196b-3p hsa-miR-2355-5p hsa-miR-3180-3p hsa-miR-328-3p hsa-miR-423-5p hsa-miR-4257 hsa-miR-4265 hsa-miR-4296 hsa-miR-4322 hsa-miR-4458 hsa-miR-466 hsa-miR-491-3p hsa-miR-493-5p hsa-miR-495-3p hsa-miR-596 hsa-miR-603 hsa-miR-612 hsa-miR-760
